# regulation of the force of heart contraction

Organism: Sus scrofa
Source: Gene Ontology annotations
Aspect: biological process
Evidence codes: IBA biological aspect of ancestor; IEA electronic annotation

Any process that modulates the extent of heart contraction, changing the force with which blood is propelled.

Genes annotated directly (4):
- GRK2 (G protein-coupled receptor kinase 2): involved in, IBA
- MYL3 (myosin light chain 3): involved in, IEA
- MYL4 (myosin light chain 4): involved in, IEA
- SLC8A1 (solute carrier family 8 member A1): involved in, IBA

Further genes annotated to more specific terms (3):
RYR2 ATP2B4 SLC9A1

Identifier: GO:0002026
Synonyms: cardiac inotropy; heart inotropy
Parent terms: is a regulation of heart contraction; is a regulation of biological quality
Child terms with annotated genes: regulation of the force of heart contraction by chemical signal (1); regulation of the force of heart contraction by cardiac conduction (1); positive regulation of the force of heart contraction (3); negative regulation of the force of heart contraction (1)
